Gene list: CLN8
Species: Homo sapiens
Database: Harmonizome dataset Pathway Commons Protein-Protein Interactions
Description: ceroid-lipofuscinosis, neuronal 8 (epilepsy, progressive with mental retardation). This gene encodes a transmembrane protein belonging to a family of proteins containing TLC domains, which are postulated to function in lipid synthesis, transport, or sensing. The protein localizes to the endoplasmic reticulum (ER), and may recycle between the ER and ER-Golgi intermediate compartment. Mutations in this gene are associated with progressive epilepsy with mental retardation (EMPR), which is a subtype of neuronal ceroid lipofuscinoses (NCL). Patients with mutations in this gene have altered levels of sphingolipid and phospholipids in the brain. [provided by RefSeq, Jul 2008] (NCBI Entrez Gene Database, 2055)
Link: http://www.ncbi.nlm.nih.gov/gene/2055
Set type: interacting protein
Association: protein-protein associations from low-throughput or high-throughput protein-protein interaction data
Measurement: association by data aggregation

Genes (30):
- ARL6IP5 (ARF like GTPase 6 interacting protein 5)
- BNIP3 (BCL2 interacting protein 3)
- BNIP3L (BCL2 interacting protein 3 like)
- CD9 (CD9 molecule)
- CYB5B (cytochrome b5 type B)
- ERG28 (ergosterol biosynthesis 28 homolog)
- GABARAPL2 (GABA type A receptor associated protein like 2)
- GPM6B (glycoprotein M6B)
- MTX1 (metaxin 1)
- NDRG2 (NDRG family member 2)
- NRF1 (nuclear respiratory factor 1)
- PDIA6 (protein disulfide isomerase family A member 6)
- PLP1 (proteolipid protein 1)
- PLP2 (proteolipid protein 2)
- PTPRN (protein tyrosine phosphatase receptor type N)
- RRP15 (ribosomal RNA processing 15 homolog)
- RTN4 (reticulon 4)
- SPCS2 (signal peptidase complex subunit 2)
- STX8 (syntaxin 8)
- TMEM107 (transmembrane protein 107)
- TMEM11 (transmembrane protein 11)
- TMEM128 (transmembrane protein 128)
- TMEM134 (transmembrane protein 134)
- TMEM147 (transmembrane protein 147)
- TMEM14A (transmembrane protein 14A)
- TUBB4A (tubulin beta 4A class IVa)
- UBC (ubiquitin C)
- VAPA (VAMP associated protein A)
- YIPF6 (Yip1 domain family member 6)
- ZUP1 (zinc finger containing ubiquitin peptidase 1)
